Organism: Homo sapiens
Source: ChEA3 tissue library, innate immunity
Content: genes co-expressed with the factor in samples of this tissue

Co-expressed genes (300):
TRAJ33, ZNF534, ACTRT1, OR2H4P, RP1-197J16.1, ATP6V0E1P3, RP11-511B7.1, MTND4LP22, RP11-428G5.4, TRAJ3, RP11-81H14.4, AF186192.5, SPDYE14, IGHV3-57, TRAJ4, MTND1P32, RPL23AP92, MTND3P10, RP11-73E17.3, RP11-111F5.6, RP11-812E19.9, MTND2P2, CYP4Z2P, OMP, SERPINA5,
SLC6A19, RP5-967N21.7, NF1P11, MARK2P9, SFRP5, MSX2P1, AMELX, GZMH, COX6CP14, RP11-480G7.2, KRTDAP, RP11-815I9.5, MTND4LP14, TVP23BP1, NF1P6, RPS4XP10, AK3P3, MTCO3P43, RPL9P2, RP11-90O23.1, MTND4P9, RPL7P61, CTD-2323K18.2, RP11-874G11.1, IGHV3OR16-8,
OR1J1, TRAJ42, MTND4P26, RP11-801G16.2, OR2AG2, HMGN1P36, RPS20P4, SNRPEP5, ERVFRD-3, RP11-304C12.4, TRAJ32, AC073410.1, MTND5P26, AC098614.1, AC064850.4, IGBP1P4, RP11-101E5.7, MTND2P32, BMS1P21, RPL17P26, IL12RB2, AC008850.3, RP11-20L24.1, TRAV5, RP4-566D2.1,
PHACTR2P1, BTBD6P1, RP11-123C21.1, MROH5, CCDC197, IGFL3, KRT18P63, IGHV3-71, OR1R1, SLC5A8, RPS7P4, TRAJ22, OLIG3, CD8B, NPM1P30, AC010677.5, PSMC1P9, HCG4, MTCO2P2, PAIP1P1, TAFA1, RP11-681N23.1, EOMES, TRGV1, BUB1B-PAK6,
RP11-16L9.1, RAB41, KLRA1P, CH17-212P11.4, CXADRP3, ANTXRLP1, ECEL1P2, RP11-744K17.8, ST13P2, Z98941.1, MYH8, CD3D, PRF1, IGHV3-7, C1orf146, RP11-630I5.1, RP11-615J4.4, EIF4BP3, EMID1, FTH1P22, ANTXRL, HMGB1P31, IGKV2-24, IGHV3-64, CATSPER3,
RP11-20I23.1, KLRG1, MUC17, LCK, THEMIS, RP11-432B6.3, GOLGA8IP, CTC-457E21.5, FGFBP2, DCAF4L1, PORCN, STXBP4, ACTG1P17, OR7E126P, RPS14P4, RP11-708L7.7, PSPC1P1, RRH, CD96, IQUB, ZNF565, ATP5F1AP7, CTA-313A17.3, BTBD18, GUSBP5,
DRD2, CD3G, HASPIN, POLDIP3, SPACA3, BEND3, HNRNPA1P50, RP11-366M4.15, ZNF69, SERPINB5, TOMM20P2, TRGV2, PSTK, CD8A, NPM1P18, AL355480.3, NACA2, VPREB1, YWHABP2, LGALS14, IL2RB, JAKMIP1, HMGN2P17, TBC1D19, ERVFRD-1,
RP11-505K9.4, GLMN, HNRNPA1P42, GZMA, EXOG, LAX1, SNX5P1, ANKRD18EP, CYCSP52, ICOS, SUV39H1, MCM2, ZNF257, SPOUT1, RP1-190J20.2, CTC-232H10.1, MCTS2, GZMM, ZFAND4, C1orf87, RBFA, NPM1P21, ZNF682, SLC39A5, TREML3P,
IFT46, ZNF184, CHTF18, RP11-400K9.1, ZNF34, CARNS1, TMEM177, GRK1, EXOSC3P1, RPL21P28, RPS4XP14, ATP5MC2P3, TRAJ31, CLDN6, PWP2, ZNF441, ZNF16, RP11-493L12.6, CTD-2062A1.2, AF131216.1, SP4, RPS4XP11, TRAV4, DLK2, HNRNPA1P22,
ATP2A1, CENPH, CDH12P2, SLBP, ZSCAN25, HEMK2, DHX35, DTD2, DIMT1, ZNF174, CTA-276O3.4, RP11-327P2.7, FCRL5, POLE2, NLE1, PRSS40A, DPY19L2P1, ITK, TIGD7, CD2, LMAN2L, SYNE3, PLS1, EIF2D, PNPLA5,
RPS24P8, ITM2A, CCND2, NPM1P17, MCM3, ZNF878, SUMO1P3, BMS1, CDCA7, ZC4H2, GLS2, KRT18P57, ZP2, HNRNPA1P55, RP11-104G3.7, KIAA1614, SHOC1, RPS19P3, TMEM185A, RPS13P2, CTD-2623N2.3, MCM7, CYP21A1P, POLR1B, AL022397.1,
TPM3P6, AC213203.1, NKG7, RP11-686D22.7, UTP15, AC005154.7, ZNF695, ACAD10, HOXA6, NPRL2, CHRNA2, SLC26A3, UNC45B, RPS18P6, ACD, GZMB, RP11-167N24.3, NF2, DHX40P1, RP11-15H20.8, LSG1, ZNF815P, ZFP2, CTD-2651B20.4, ZNF689

Transcription factor: ZNF730 (zinc finger protein 730)
